Organism: Homo sapiens
Source: Enrichr library Jensen COMPARTMENTS
Set type: proteins located in a subcellular compartment
Resource: http://compartments.jensenlab.org/

Genes (15):
AURKB, CENPA, CENPB, CENPC, CENPE, CENPI, CENPS, KIF2C, KNL1, RNF4, SIM1, SIM2, SUMO1, SUMO2, TBP

Gene list: Condensed chromosome inner kinetochore
